Organism: Homo sapiens
Source: miEAA, miRWalk GO mature

microRNAs (8):
hsa-let-7b-5p, hsa-miR-10a-5p, hsa-miR-125b-5p, hsa-miR-132-3p, hsa-miR-26b-5p, hsa-miR-335-5p, hsa-miR-615-3p, hsa-miR-98-5p

microRNA set: GO0015276 ligand gated ion channel activity
